# AMFR

Organism: Homo sapiens
Source: miEAA, NPInter mature

microRNAs (90):
hsa-miR-32-3p, hsa-miR-27a-3p, hsa-miR-3121-3p, hsa-miR-103a-2-5p, hsa-miR-548m, hsa-miR-140-3p, hsa-miR-126-3p, hsa-miR-570-3p, hsa-miR-551b-3p, hsa-miR-624-3p, hsa-miR-411-3p, hsa-miR-513a-3p, hsa-miR-424-3p, hsa-miR-548p, hsa-miR-195-3p, hsa-miR-369-3p, hsa-miR-548d-3p, hsa-miR-143-3p, hsa-miR-7-2-3p, hsa-miR-5688, hsa-miR-497-3p, hsa-miR-1261, hsa-miR-192-3p, hsa-miR-1282, hsa-miR-545-3p,
hsa-miR-4770, hsa-miR-607, hsa-miR-3163, hsa-miR-3139, hsa-miR-376b-3p, hsa-miR-200b-3p, hsa-miR-1179, hsa-miR-338-3p, hsa-miR-548o-3p, hsa-miR-320d, hsa-miR-380-3p, hsa-miR-3165, hsa-miR-3140-3p, hsa-miR-4306, hsa-miR-15a-3p, hsa-miR-339-5p, hsa-miR-655-3p, hsa-miR-3120-3p, hsa-miR-31-3p, hsa-miR-1243, hsa-miR-493-5p, hsa-miR-200c-3p, hsa-miR-4320, hsa-miR-548c-3p, hsa-miR-4310,
hsa-miR-548x-3p, hsa-miR-320b, hsa-miR-4644, hsa-miR-199b-5p, hsa-miR-15b-3p, hsa-miR-4307, hsa-miR-27b-3p, hsa-miR-185-3p, hsa-miR-16-1-3p, hsa-miR-4289, hsa-miR-3119, hsa-miR-539-5p, hsa-miR-7-1-3p, hsa-miR-379-3p, hsa-miR-1287-5p, hsa-miR-1323, hsa-miR-512-3p, hsa-miR-429, hsa-miR-548s, hsa-miR-498-5p, hsa-miR-149-3p, hsa-miR-328-3p, hsa-miR-6835-3p, hsa-miR-665, hsa-miR-4311,
hsa-miR-194-5p, hsa-miR-376a-3p, hsa-miR-583, hsa-miR-320c, hsa-miR-335-3p, hsa-miR-107, hsa-miR-302a-3p, hsa-miR-6088, hsa-miR-1276, hsa-miR-34b-3p, hsa-miR-495-3p, hsa-miR-199a-5p, hsa-miR-320a-3p, hsa-miR-323b-3p, hsa-miR-944
